# SPIRE1

Organism: Homo sapiens
Source: miEAA, NPInter mature

microRNAs (62):
- hsa-miR-103a-2-5p
- hsa-miR-1179
- hsa-miR-1267
- hsa-miR-1302
- hsa-miR-130a-3p
- hsa-miR-130b-3p
- hsa-miR-142-3p
- hsa-miR-144-3p
- hsa-miR-148a-3p
- hsa-miR-148b-3p
- hsa-miR-152-3p
- hsa-miR-155-3p
- hsa-miR-16-1-3p
- hsa-miR-181a-2-3p
- hsa-miR-182-3p
- hsa-miR-19a-3p
- hsa-miR-19b-1-5p
- hsa-miR-2115-3p
- hsa-miR-223-3p
- hsa-miR-297
- hsa-miR-301a-3p
- hsa-miR-301b-3p
- hsa-miR-3163
- hsa-miR-3164
- hsa-miR-3174
- hsa-miR-3183
- hsa-miR-3202
- hsa-miR-323b-3p
- hsa-miR-330-3p
- hsa-miR-365a-3p
- hsa-miR-3666
- hsa-miR-409-3p
- hsa-miR-4270
- hsa-miR-4295
- hsa-miR-4298
- hsa-miR-449b-3p
- hsa-miR-454-3p
- hsa-miR-492
- hsa-miR-520b-3p
- hsa-miR-520c-3p
- hsa-miR-544a
- hsa-miR-548a-5p
- hsa-miR-548b-3p
- hsa-miR-548c-3p
- hsa-miR-548d-3p
- hsa-miR-548g-3p
- hsa-miR-548h-5p
- hsa-miR-548i
- hsa-miR-548j-5p
- hsa-miR-548n
- hsa-miR-548w
- hsa-miR-559
- hsa-miR-562
- hsa-miR-567
- hsa-miR-573
- hsa-miR-600
- hsa-miR-641
- hsa-miR-653-5p
- hsa-miR-656-3p
- hsa-miR-769-3p
- hsa-miR-892a
- hsa-miR-892b
